Gene list: intermediate stratum of r6BM
Species: Mus musculus (genes given as human orthologs)
Database: Harmonizome dataset Allen Brain Atlas Adult Mouse Brain Tissue Gene Expression Profiles
Set type: tissue
Association: gene-tissue associations by differential expression of gene across tissues
Measurement: gene expression by in situ hybridization

High expression (761):
SERPINA11 TMPRSS7 NT5C MYBPHL MTRFR FAM135A PCDHGA2 OTX1 PON3 WDR1 ATG5 BAP1 UBQLN3 HMMR DNAJC5B ZCWPW1 HCRTR2 DNAL1 PNPO METTL21C COA3 ATL1 OR4Q3 PYCR2 KLF2
ARTN OR10J5 ATP6V1E1 BCL10 MAP1LC3B PHB2 ERVFRD-1 BABAM1 ADAMTSL2 CCDC127 NAA60 HMOX1 RBKS SORD CFAP299 CREB3 PCDHGA11 ZDHHC12 TMEM17 MSTO1 NDUFA2 ADAMTS10 ALOX5 TAS2R41 MANEA
HSPA4L PGRMC2 ACOT8 PDGFRL SLC36A4 IPO4 ENKUR SLC36A1 VSTM4 GTSE1 EMD TSHZ2 ATOSB ZFHX4 SMG6 GMPS NCOA4 NAA50 PPP1R14B ATP5MC3 PKMYT1 OTOS THTPA PSMD14 OFD1
FGF19 OR2B11 POLM GREM2 SNRPD2 GFRAL MRPL13 MBTPS2 NCKIPSD SPATS1 POLG SHD CSTB SLC51B EMP2 GPR37 C9orf85 SGPP1 EPB41L3 DBX2 MAP1LC3A YAE1 SPATC1L TMEM41B TAS2R7
MOCS2 ZFP2 NINL AURKA CAPZA3 FIG4 PSMA8 DYNLT3 EDIL3 ANTKMT TUFM ZZEF1 FRRS1 EPS15L1 SUDS3 CUL4A LRP2BP ALG1 ISCU IP6K3 ANGPTL1 CEP162 MLLT11 MNAT1 SNX6
DENND5A LONP2 MCOLN1 UGCG NUDT15 DTD1 EMC9 ERMP1 SMAP2 ACTC1 TMEM135 PDCL3 AICDA G2E3 FAM228B SPRYD4 LETM1 DYNC1I1 AVL9 MRM3 HSPD1 FOLR2 ZFP3 SLC71A1 CRYGD
SNX5 LPIN1 REL UTP3 DPH7 ACTR10 ZSCAN29 SPOPL SNRPD3 SFRP4 PILRB RFX6 EIF4A3 M6PR HPS1 ACADS AURKB KISS1 GUCY1A2 WWOX PADI1 SNX27 MYH7 SAMM50 TM7SF2
PPA1 GCAT CDC25A NME5 ATP8A2 B3GNT8 RBM44 KRT40 RNF166 TMCO1 PPM1A MRPL4 FASTK FRMD4A ANKRD28 DDX1 CDKN2B AGPAT3 TSHR BRMS1L NDUFA5 OTOR TRAF3 SLC22A23 FADS3
GJA8 HPS3 PDE6D SIK3 BICD2 ACTR5 BTD SH3GLB2 TAF1 TRIM55 ANKRD55 USP42 ISOC1 TUBA3E FGGY TMX2 LYSMD3 KIF13B OR13A1 GUK1 CHURC1 ADIPOR2 ARHGDIG SEPTIN4 TNNI3
CCR4 FBXO28 NEDD1 FABP5 BCL2L1 TSSC4 CLIC5 LRMDA CCDC177 ATMIN TAAR6 ATP5MF IGDCC3 RNF41 PLCL1 TMEM50B NHLRC2 PANK4 MPP4 MED8 MUS81 SGO1 FAM124B CYTH2 C1QTNF9B
ZNF397 CCDC25 MIX23 DNLZ EMILIN3 THUMPD2 APEH SLCO3A1 PIGT ZC3H6 DIP2B SAMD15 ZNF641 CKAP2L CHST6 EXOG MAGEE1 GALM SACK1H LRRC27 ALLC CCDC32 GALNTL5 MTREX PLET1
TRAP1 BCAS3 MINPP1 PCDHGA3 HOXB13 PRKAR1A CCNH DCAF4 SCNN1G MARCHF5 TIMCC CUL5 NAPSA ACTB PDZK1 MYOM3 CKLF GJB1 IGF1 AOC2 ZNF639 TRAF5 PRSS56 ACKR4 STC1
OR52D1 WNT7A PI4K2A EPRS1 WDR18 PCGF3 ELAVL2 PYY XCL1 OVCA2 MCF2 ELOVL1 USP54 STARD10 PLP1 ZNF438 PSMB2 PLBD2 IK CTRL ABCC2 NOP10 NDUFB7 PSMA6 FREY1
TOR1AIP1 TMEM54 MKKS CISD3 ACP7 HLX ATP5PB FRS3 NOD2 GPR45 CTRC RUFY4 CCDC61 VPS29 TAF7L DNAAF5 ETNK2 H1-8 ADGB CACNG1 PIP4P2 PLEKHM1 TIMM22 PSMD5 AASDHPPT
MPPE1 ESD TRAPPC3 PARG ATP6V0A1 SLC5A1 PPOX SELENOT SMPDL3A FCF1 SNX19 TSPAN32 ZNF217 APCS CHD6 PDLIM2 SFN CNNM2 PEX16 PEX14 PHB1 UFC1 ADAM23 TIMM10 CHMP1A
RASA2 SLC25A17 RHAG TMEM185A SRPRB PPP2R2B DCDC2 CDHR3 SMIM12 HAPLN2 SPRYD7 CLYBL ATP9B KLHDC8A BAZ2B IFIT2 EIF3F CYSLTR1 MICOS10 NFAM1 CIB2 AKNAD1 SNX22 CERT1 AMER1
BDKRB2 YARS1 COG4 MT-ND3 FBXL7 PSEN1 ALG2 CIMAP1D POU2AF3 KCNJ16 ANKRD35 SUMO3 LMNA PSME3IP1 SELENOI SGSM3 DNASE1 OR51D1 STMN2 RBM27 ERAL1 FBXW8 NUCB1 POP5 EIF1B
OASL SOX5 YIPF6 PDCD6 ELF4 SNAPIN KLF8 GTPBP8 ATXN7L3 DAD1 MYO6 PSMB3 ENTPD2 SHOX2 ABRAXAS2 QPRT CLTC VAPA ATG12 FBXO33 ZFX CMTM4 RUNX1 RCHY1 SLC2A2
MMAA FAN1 ARMCX5 GABRA6 GAS1 SACK1C EIF3I NXPH2 BEX3 BIVM UPK1B ANLN RNF14 NOX1 IRF7 WWP2 CCDC124 RNF151 FOXI1 RRAGC VEPH1 CLDN22 ETFRF1 IMMP2L INHBE
GFI1B CLASP1 DSC2 CLCN6 GNGT1 CAPZB TVP23A DGKE RNF13 TMEM255B PHLPP2 ATP2B3 ENDOD1 GAS2L1 TEX36 TSTD2 IL1R2 PITRM1 CCDC38 ITGAD NOTCH4 ZC3H12C HECW1 ATP6V1A AMD1
RAB9A MAP3K20 ACAD8 USP33 CD83 TEFM EIF4E2 SLURP1 ABCA2 RIC3 EVA1B ATP5IF1 MARK4 SMU1 E2F6 ELP3 PNPLA7 AKR1B1 ZC2HC1C LEPROT ALPK2 AHR LOC101928991 SLX4IP ARG1
YWHAH TMEM248 APOB THOC5 TAF13 RNF115 RAP2C HSP90AB1 ADAMTS6 TRIP11 SERINC5 REX1BD SLC38A4 PPIP5K2 TMEM170A ACAT2 MRGPRX2 ARID1A LMX1B COA4 NPHP4 SEZ6L2 USP49 DTNBP1 HEXIM1
KCNA3 SLC25A31 ZSWIM7 NEGR1 RIMKLA MBNL1 ZNF341 CAMSAP3 CARD9 RAB29 MYL12B MRPS18A RASEF MCM2 MTRR PPCS DNAAF11 DPY19L4 PTPN18 HCN2 CAPZA1 NOC2L FDPS RBBP5 GNG11
DRG2 NRBP1 CATSPERD CD48 SRP54 JMJD4 GIGYF2 IHO1 TSC22D3 SH3BGRL2 PNRC1 MICU2 SULT1C3 GAB3 DAP SMTNL2 PLK1 TRMT112 KAT5 PSMD12 AP3S2 CNMD PCMTD1 MSH5 ALDOC
KLF7 SNRPN VPS26B EXTL2 PYGB NDUFAF2 AQP9 SEPTIN3 ORC3 SPINT4 FBXO3 ENAH PPARG NSDHL CFAP68 PGAP6 DENND3 OMG LCTL FUT4 RUSC2 ATP5MJ LSM14B NBR1 ANKRD52
IFNGR1 DCT ABCD3 TAF11 C10orf88 PI4K2B ZCCHC17 MEPE EIF3D SFRP2 ZNF503 TMCC2 SLC38A12 NUDT12 UTP15 BRCA2 RASSF2 LAMTOR3 NHS MRPS28 MROH7 ALDH16A1 PRKN PLAAT5 RGS2
CDCA4 ENO1 JKAMP TNNT2 NADK2 PSAT1 TMEM147 KLHL15 UBE2V2 ANKRD34B LAX1 SLC22A13 PRKRA IDE MARCHF2 BEND3 PRR9 TMEM165 DTL UBXN11 COQ7 REEP5 PDSS2 LRRC49 TSPYL5
HLCS PAG1 SPMAP2L VPS18 NECAP1 HOXD8 SLC45A3 SLC6A9 PBLD SCEL LEMD3 CHLSN FA2H GNAZ FAM227B KRT222 COPS7A LRSAM1 PELO DAP3 SNRNP35 C1orf115 TSSK3 SCARB1 MOK
COPB2 ACP6 BACH2 SPNS3 IMPG1 ZMYND8 GRSF1 MRPL39 TCP11L1 GALNT1 BCKDK CDKN2AIP SIGLEC8 ITGA11 SLA TRIM36 EDEM1 SLC25A12 LAT2 COG5 PRDM14 ABHD10 CLEC4D TRAPPC4 CDC5L
CLDN11 CATSPER2 PPIL1 UQCRHL TPT1 CPTP UBXN1 MFSD12 NGFR PALB2 RPL24 MRPL32 EIF5 DCAF10 ELOVL6 DNAJB7 PHF20 NLRC5 CHP1 KCTD9 MMP15 MAPRE1 APLP1 GARS1 SLC39A9
MMEL1 POLR3A APOBR RAF1 MLXIPL LYPD6B CARMIL2 SLC4A8 SPESP1 ATPAF2 EXOC6B

Low expression (722):
SRSF11 ANPEP TES ZNF777 RAPGEFL1 IGFBP5 CELF3 PIK3R6 MOXD1 GPR39 TROAP STK32B SPATA46 INTS13 ARL13B SORCS2 ST8SIA2 PDK1 XRCC1 NARF NAT14 RAI2 HIPK1 PDXP ARHGDIB
IGSF6 THBS1 MPIG6B SSC5D PCDHGA9 PLA2G2F MMD TP53I11 PCSK5 CIB4 LRRC66 MBOAT2 MIMS2 C1RL PRM3 KCTD13 SAXO2 MAP3K5 TMEM213 FGFBP1 PLAT IQGAP3 CCDC17 DNAJB5 CENPH
DKC1 IFRD1 TRMT10C CTXN1 ZCCHC24 FCMR MRC1 PROS1 EXOC3L2 UNC13B CASZ1 IQGAP2 EGR1 CITED2 RSL24D1 MRPL38 SACK1A MORN4 ATP4B SOX30 DIMT1 PPP1R3C FMOD DAB2 HEBP1
CPPED1 TBX19 TNFRSF1A ZGPAT ITPRIPL1 GPR156 HRH3 NEUROD2 HTRA3 KIF11 PCED1B GCM2 MTG2 SFPQ LIPM CCDC68 TARDBP PLXNA2 MB21D2 ITGAL USP30 LGALS3 ANKRD45 RAP2B CBX4
CDC42SE1 PPP1R17 MAPK7 SCN3A ITM2C TMIE GPR137C ZNF335 RTBDN SLC30A2 PFKFB4 TSNAXIP1 CENPC GAS7 PDLIM4 DRD3 ZDHHC6 ZFAND3 CCDC181 GLOD4 SYNGAP1 SIGLEC10 PLXNB2 SYT1 DRP2
SEPTIN12 ZC3H12D PRKCG KLHL40 DOCK2 PCDH8 LOC390937 RASSF10 OR1L8 CENPE MLIP DDX18 ACE2 SMARCAD1 MTMR12 CDKL3 CASP3 ARHGEF26 DYRK2 QRFPR RADX CELF2 INTS14 CDX1 SLC7A11
CDC42BPA TRIM60 TMEM196 PIGA U2AF2 CSPG4 RGL2 ITPKA IL23A SEC22A MPP2 DCHS1 B2M ARHGAP45 ACOT2 RFC1 RAD54L2 PRDM16 OBP2B MICAL2 BAZ1B NPL KCTD2 PSMB8 TRPM8
ZC3H12A PHC3 ZMAT1 SSH1 CCNB3 PAX6 GPSM1 ENG PSIP1 NNAT BICDL2 FBXL20 FBXL14 TPD52L3 KCNIP3 SCAI MPV17L2 S100A8 SEC14L2 WNT10A LDHC LRRC56 RRAGD SUGP2 THEM5
TMEM86A FHIP1B CNPPD1 ARAF GAPDHS CTDNEP1 DMRT1 VSIG4 RFC5 SULT1B1 CRYZ LILRA5 B3GNT4 LTBP4 MALT1 MEF2D STX11 EMILIN1 C2orf80 C16orf46 SIX2 TWSG1 STK11 HOXC10 RAC3
MEF2A MPP3 NHERF1 CLRN1 BKGD MS4A1 OR14J1 RBM12 TPD52 SAXO4 SLC39A4 ARHGAP33 NCAN LRRC58 PIGL RBM20 ORAI3 ZHX3 ISM1 ATXN1 EYA1 RNFT1 SDC3 ITK LSM11
C9orf78 KCNJ9 AGPAT1 RAB23 TDRD6 LRRC2 B9D1 HTR7 TNFRSF13C FOXS1 NCKAP1L TTYH1 GFRA2 USP2 NR1I2 FAM107B C1QA PELP1 POMGNT1 TMOD4 TERB2 NKAPL PGPEP1 LUC7L3 LACTB2
CDHR5 LUC7L2 TM9SF1 ANKRD53 ANKRD26 DAPP1 EDNRB SSTR1 PCDH20 COL7A1 SPEM1 HLTF EP300 CHTF8 PDYN MTCL1 SRRM4 LINGO3 KLHL28 VASN SOX14 RGS9 SASH1 TIPE2 FOSB
WIPI1 CAP2 NUP35 PDLIM5 CNNM4 MICOS13 CLIC3 DDR2 NDC80 HS2ST1 ANKRD60 SLC6A17 GFY PAQR3 GRIK3 TCF4 LOC646862 SLC12A9 MST1R MAZ RASL11B KIF24 ZC3H18 PTPN2 IL2RA
EEPD1 PIWIL1 VWA2 PTPRB LDHA MAP3K2 RFC2 CD200R1L ZER1 MIB2 TEX46 ANKDD1B GTSF1 ICAM4 ZNF646 ARK2C HDGFL3 SLC16A11 RNF25 BRWD3 POFUT3 TMEM179B CSN3 AGAP2 EIF2AK1
ZNF518B IL17RA CD68 STXBP5 SYS1 SEZ6L SERPINB9 RPL37 RAP1B CHRNA3 TXN2 SYNPR LRRC32 TBC1D22B LRRD1 FZD7 CABP5 GRK3 KY VIPAS39 CFAP90 GFI1 USP27X WDPCP PRKG1
TM4SF1 LIPK FBXL3 PHF3 ITM2A CLPSL2 STYK1 EIF1AX OR1B1 FAABTP CIDEA TSLIG2 CD37 DNAAF3 MCMDC2 ARHGEF39 C16orf96 TRANK1 DTX4 EPHA2 CHN2 RAPGEF1 LRRC72 VEGFC FAM89A
INSM1 PPP1R21 CBLN1 CD47 SHISA4 GLRA3 C7 GPR21 CXCL17 HENMT1 PRSS16 PTPN23 PRKCQ SMARCE1 CHRNG DMRTC2 GATD1 NID2 NECAP2 ARFGAP1 ANKS1B ARFRP1 CEBPD FTSJ1 SEC14L1
CTPS2 CHRM1 METTL2A JPH4 EIF2AK4 CREB3L4 TBCCD1 FCN1 JPH2 MMP13 PIGS HNRNPM ANKRD39 NCF2 CHRND EXD2 CXCR3 DBR1 DCLRE1A SUN1 TRIM38 LTV1 CD6 MAD2L1 RFX4
NCR1 ZC3H3 CDK5R2 SNAI3 HNRNPDL MPEG1 CFAP184 TUBAL3 MMRN1 KCNJ4 PPP1R26 LARP7 DLGAP5 ZNF445 MLPH ELAPOR1 SIX3 CD2 IMP4 TBC1D20 ALPK1 AP1M2 ANKLE2 TGIF2 GPBAR1
KCNS2 TAF1C CYRIA KIAA0232 ACVR2B PROM2 SPDYA MAGI2 IL31RA REV1 SLC43A3 RASGEF1A CPT1B LUZP2 FAM131A LCMT2 NMI LHFPL4 MAP3K14 GJA3 LYAR TXNL4B NEUROD1 GNB4 IGSF21
MAPKAPK5 SIKE1 PRKCA RAD51D ZP1 ARNT CTHRC1 CYP27B1 LSM6 MNT NTN1 CERS6 SERPINE1 ZIC1 SHISA7 MAN2C1 LOXL4 CALHM6 TM9SF2 DOCK6 SMIM24 SERINC2 SHISA5 ZFP41 GCM1
NINJ2 CAPN10 GRAP POLR1D ABCA8 ABCD1 TRIM40 TGM1 THBS2 SOWAHA SH3D19 ZMIZ1 FEZF2 TRPC6 IL18 FBXO43 DHRS3 SMARCA1 CTU1 DDX54 AKAP14 CFAP52 NEU3 NXT1 XKR4
CYB561 SYT14 DCLK1 KHNYN MAIP1 DLG4 MOB3C WASF2 IER5L PLPPR4 RSPH14 CCDC33 IKZF3 SVIL PSMC3IP CLDN19 HVCN1 SLC25A30 CDIN1 AJAP1 WWC2 PLXND1 MTA2 XPO5 NGEF
LRP5 SPINT2 NANOS1 TRMO PCDHB3 MINDY2 PLEKHA2 DCLRE1B LAMC3 TOB1 DYNLT1 NYX ABHD13 TEP1 PHC1 ADAD1 SNX25 KLF14 NEIL3 UBE3D TAC1 ECM2 BET1L GZMA SEMA4C
TPGS1 AGER LAMB3 PCK2 AKR1C4 ING4 IL17F KLF5 TSLIG3A MOB1A CIC KCTD12 GRM8 PAX1 TET3 SPON1 POP4 KLF10 GDF6 SUZ12 NME6 PCDHGB3 CCDC12 KCNK18 RGMB
PXMP2 HK2 CIMIP6 C5orf47 C1QTNF5 PLA2G3 MECP2 UNK LRP1 EMSY SLC44A5 CALB1 ZBTB44 DNASE2B TMEM88 CENPT KALRN UNC5C OSBPL10 PTPN9 SATB2 IWS1 RUFY1 PLCH2 MED13L
ANGEL1 GLIPR1L2 LTBR RAB8B PLAGL1 EIF4E3 SLC16A2 RAC1 FAM32A LIN7A MAN2A2 MCCC2 BCL11A CPED1 GGA1 ZNF25 MED30 PCDHGB4 DGKK PER2 HNRNPA2B1 CMKLR1 RBM46 WDR64 CFAP126
TMEM121B RASL12 AEBP2 IGLON5 TAGAP IL5RA STAMBP SLC46A1 TIA1 TASOR SPAG8 ARHGAP29 IL25 FNBP4 CCDC82 FBXL5 KCTD15 OSGEP MAF1 FABP6 SVEP1 RPL21 CAMK2A HEXB GAPT
ITGB2 ERLIN2 DDX46 OR9A2 KLK8 GDPD2 LAMC2 ARPP21 CNKSR3 LALBA CD14 SUGCT KLHL6 MRTFB SAMD14 XPOT FIRRM SERTAD4 KHDRBS2 AGBL5 UNC79 EML5
